Organism: Dictyostelium discoideum
Source: Gene Ontology annotations
Aspect: biological process
Evidence codes: IDA direct assay; IMP mutant phenotype

Genes annotated directly (3):
- cf50-1 (component of the counting factor complex): acts upstream of or within, IMP PMID:12117815
- calA (hypothetical protein): involved in, IDA PMID:21402150
- cf50-2 (component of the counting factor complex): acts upstream of or within, IMP PMID:12117815

GO term: negative regulation of proteolysis
Any process that stops, prevents, or reduces the frequency, rate or extent of the hydrolysis of a peptide bond or bonds within a protein.
Identifier: GO:0045861
Synonyms: down regulation of proteolysis; down-regulation of proteolysis; downregulation of proteolysis; negative regulation of peptidolysis
Parent terms: is a regulation of proteolysis; is a negative regulation of protein metabolic process
Regulates: negatively regulates proteolysis
